Relations of Saccharomyces cerevisiae AMN1 in curated interaction databases, through Pathway Commons

AMN1 interacts with CCR4 (BioGRID) [PMID 29158339]; CDC25 (IntAct) [PMID 16429126]; RAI1 (IntAct) [PMID 16429126]; RPL10 (IntAct) [PMID 16429126]; RPL27A (IntAct) [PMID 16429126]; RPL3 (IntAct) [PMID 16429126]; RPL30 (IntAct) [PMID 16429126]; RPS13 (IntAct) [PMID 16429126]; RPS17B (IntAct) [PMID 16429126]; RPS20 (IntAct) [PMID 16429126]; RPS3 (IntAct) [PMID 16429126]; RPS5 (IntAct) [PMID 16429126]; SKP1 (BioGRID) [PMID 23535662]; SSA1 (IntAct) [PMID 19536198].